Organism: Danio rerio
Source: ZFIN single-gene phenotypes, by affected structure or process
Aspect: zebrafish anatomy

Genes whose perturbation gives this phenotype (9):
- adam19b (ADAM metallopeptidase domain 19b): (misrouted) adam19b<sl19/sl19>; sl1Tg ZDB-PUB-190322-6; (misrouted) sl1Tg + MO1-adam19b ZDB-PUB-190322-6; (spatial pattern) adam19b<sl19/sl19>; sl1Tg ZDB-PUB-190322-6; 2 more
- exosc3 (exosome component 3): (morphology) rw0Tg + MO1-exosc3 ZDB-PUB-160520-7
- lifrb (LIF receptor subunit alpha b): (decreased size) rw0Tg + MO1-lifrb ZDB-PUB-080218-9
- mdga2a (MAM domain containing glycosylphosphatidylinositol anchor 2a): (collateral sprouting in absence of injury increased occurrence) rw0Tg + MO1-mdga2a ZDB-PUB-150113-19; (decreased amount) rw0Tg + MO1-mdga2a ZDB-PUB-150113-19; (axon defasciculated) rw0Tg + MO1-mdga2a ZDB-PUB-150113-19
- nes (nestin): (decreased size) rw0Tg + MO1-nes ZDB-PUB-100223-59; (disorganized) rw0Tg + MO1-nes ZDB-PUB-100223-59
- plxna3 (plexin A3): (malformed) plxna3<rw413/rw413> ZDB-PUB-070820-12; (malformed) WT + MO3-plxna3 ZDB-PUB-070820-12; (malformed) plxna3<rw314/rw314> ZDB-PUB-070820-12; 1 more
- rest (RE1-silencing transcription factor): (neuronal cell body mislocalised anteriorly) rest<sbu29/sbu29>; rw0Tg ZDB-PUB-120907-15; (neuronal cell body mislocalised anteriorly) rest<sbu29/sbu29>; vu12Tg ZDB-PUB-120907-15
- sema3aa (sema domain, immunoglobulin domain (Ig), short basic domain, secreted, (semaphorin) 3Aa): (malformed) WT + MO1-sema3aa ZDB-PUB-070820-12
- wnt1 (wingless-type MMTV integration site family, member 1): (hypoplastic) WT + MO1-wnt1 ZDB-PUB-050125-4

Phenotype: cranial nerve VII
Cranial nerve where motor axons innervate muscles derived from the second branchial arch. The motor neurons are generated in rhombomere 4.
Identifier: ZFA:0000664
Synonyms: CN-VII; facial nerve; nervus facialis
Parent terms: is a cranial nerve; part of gustatory system
